GO term: multicellular organismal-level iron ion homeostasis
Species: Bos taurus
Database: Gene Ontology annotations
Description: A chemical homeostatic process involved in the maintenance of a steady state level of iron within extracellular body fluids, such as blood, xylem or phloem, of a multicellular organism. This is distinct from maintenance of cellular homeostasis, which occurs within a cell.
Identifier: GO:0060586
Synonyms: multicellular organismal iron ion homeostasis
Parent terms: is a monoatomic cation homeostasis; is a inorganic ion homeostasis; is a multicellular organismal-level chemical homeostasis
Aspect: biological process
Evidence codes: IEA electronic annotation

Genes annotated directly: involved in, IEA (7):
TMPRSS6 PICALM BMP6 HMOX1 HEPH TFR2 TFRC
